Organism: Mus musculus
Source: miEAA, Published specific tissue precursor

microRNAs (28):
mmu-mir-149 mmu-mir-1960 mmu-mir-201 mmu-mir-208a mmu-mir-302a mmu-mir-302d mmu-mir-3100 mmu-mir-465a mmu-mir-466f-2 mmu-mir-470 mmu-mir-471 mmu-mir-490 mmu-mir-499 mmu-mir-547 mmu-mir-5709 mmu-mir-6374 mmu-mir-6929 mmu-mir-698 mmu-mir-7009 mmu-mir-7087 mmu-mir-741 mmu-mir-743a mmu-mir-743b mmu-mir-871 mmu-mir-878
mmu-mir-880 mmu-mir-881 mmu-mir-883a

microRNA set: Heart
